# hyaluranon cable

Organism: Rattus norvegicus
Source: Gene Ontology annotations
Aspect: cellular component
Evidence codes: ISO sequence orthology; ISS sequence or structural similarity

A cable structure, surrounding some cell types (e.g. proximal or bronchial tubular epithelial cells), and composed of hyaluranon (HA), a ubiquitous connective tissue glycosaminoglycan.

Genes annotated directly (2):
- Has3 (hyaluronan synthase 3): located in, ISO
- Hyal1 (hyaluronidase 1): located in, ISS; ISO

Identifier: GO:0036117
Synonyms: HA cable
Parent terms: is a cellular anatomical structure; part of extracellular region
